cecal disease
Homo sapiens, Harmonizome dataset DISEASES Text-mining Gene-Disease Association Evidence Scores

Set type: disease
Association: gene-disease associations from automated text-mining of biomedical literature
Measurement: association by text-mining

Genes (129):
CRP, ITGA2, CTRC, STK10, ULK2, LRG1, RAB7A, IL6, BET1, PGRMC1, INMT, CHGA, ATG14, S100A8, HSF4, LBP, NCBP3, PER1, ATG10, PIK3R4, TRPC4AP, FUT4, NAP1L1, PCYT1A, TNFRSF4,
SAA1, GABARAPL1, H1-3, CXCL8, REXO2, HMGB1, SYP, IRGM, MAPK1IP1L, OR4F29, OR10K1, CLEC4M, SNRNP40, MEFV, VPS13D, LRRC38, CD79A, RB1CC1, UVRAG, CCL20, MTUS1, FGFBP1, ECE2, ALB, ENO2,
PLEKHG5, NARS1, BIN3, INF2, TAC1, KIT, PER2, RHCE, NCS1, ORM1, PEX10, GAP43, HAND2, PATE1, PARVA, PER3, MYBPC1, FUT2, UST, NDUFS4, NOD2, ULK1, F3, EDN2, CAT,
PIK3C3, ATG12, LARS1, RHD, FOXD3, REG1A, SELE, IL1R2, TOB1, PSTPIP1, MAP9, CYS1, TNFRSF6B, TIMP1, ITLN1, NDUFB9, RORC, MMP9, PLG, CTSH, NAMPT, SLC22A5, BMP2K, NPEPPS, EBF1,
F8, CLEC3B, MID2, SIX5, PPARGC1B, LGALS1, SKAP2, PTPN2, SNRPD1, FPR1, F2, KRT20, CD48, CD19, IL10, ALPG, ALPP, ALPL, DMBT1, MTA1, IL1B, TNF, PDSS1, NCAM1, SH3BP5,
OR10R2, CAMP, S100A9, BTK
